Organism: Homo sapiens
Source: Enrichr library Rare Diseases AutoRIF ARCHS4 Predictions
Set type: genes associated with a disease
Resource: https://amp.pharm.mssm.edu/geneshot/

Genes (200):
ABCC1, ABCD1, ACIN1, ACSL1, ACSM5, AFM, AGT, AGXT, ALB, ALDH4A1, AMBP, ANAPC2, ANGPTL3, ANO6, AOX1, APOA5, APOC1, APOC4-APOC2, APOH, ARHGAP31, ARHGEF10L, ARHGEF11, ARHGEF2, ASGR2, ATF5,
ATP13A3, ATRN, BCL3, BLTP2, C1QC, C2, C3, C4A, C4B, C8A, C8B, CD68, CEBPB, CERS2, CFB, CHMP4B, CLCN7, CLUH, CMTR1, CPB2, CTSZ, CYFIP1, CYP27A1, CYP2C9, CYP2D6,
DENND5A, DHX58, DNM2, DOT1L, DPYS, EHD1, EIF4G1, EMILIN2, EPHX1, F11, F2, F7, FCGRT, FGB, FGL1, FLII, FLVCR2, FOSL2, FTCD, FURIN, GAA, GAK, GCN1, GJB1, GLUD1,
GPR84, GRAMD1A, GRINA, GRN, H6PD, HAO1, HDLBP, HELZ2, HIRA, HPN, HPR, HSD17B6, HTT, HUWE1, ICAM1, IGF2R, INF2, INPPL1, INSIG1, INTS1, ITIH1, ITIH3, ITIH4, KDM5C, KHNYN,
KNG1, LAMP1, LAP3, LRP1, LSS, MAFG, MAN2B1, MAPKAPK2, MAT1A, MBL2, MGAT1, MGAT4B, MINK1, MMP19, MOGS, MST1, MYO9B, NAGLU, NCOR2, NECTIN2, NFKB1, NFKB2, NINJ1, NOP9, NUCB1,
OGFR, ORM1, ORM2, PC, PCK2, PFKFB3, PHRF1, PI4K2B, PIM3, PLAUR, PLEKHM2, PLG, PNPLA6, POR, PROC, PRODH2, PSAP, RAB35, RAPGEF1, RELB, REXO1, RNF19B, RPTOR, RRBP1, SBF1,
SBNO2, SDF4, SDS, SEC16B, SELENOP, SEPTIN9, SERPINA1, SERPINC1, SERPINF2, SIGLEC1, SLC12A4, SLC15A3, SLC22A1, SLC22A7, SLC2A2, SLC38A3, SLC39A14, SLC4A2, SLCO2B1, SMG5, SPHK1, SPSB1, SUPT6H, TAOK2, TBC1D2B,
TBC1D9B, TGOLN2, TICAM1, TJP2, TLN1, TMEM259, TMEM63B, TNIP1, TNS3, TOM1, TPCN1, TRAF1, TRAPPC10, TRIM25, TRIP10, TRIP12, UBR4, UPF1, VTN, WDR81, XAB2, ZC3H12A, ZC3H7B, ZDHHC5, ZSWIM8

Gene set: Allain-Babin-Demarquez syndrome
